Feingold Syndrome 1
Rattus norvegicus, Rat Genome Database disease ontology annotations

Identifier: DOID:9004844
Synonyms: FEINGOLD SYNDROME TYPE 1; FGLDS1; MYCN-RELATED CONDITION
Parent terms: is a Feingold syndrome
Evidence codes: ISO sequence orthology

Genes annotated directly (1):
- Mycn (MYCN proto-oncogene, bHLH transcription factor): ISO from OMIM; ISO from ClinVar PMID:18470948
